Organism: Pseudomonas aeruginosa PAO1
Source: iModulonDB, dataset precise364
Method: independent component analysis of an RNA expression compendium
Expression variance explained: 0.67%

Member genes:
- PA0122: hypothetical protein [Function unknown]
- pqsB (PA0997): hypothetical protein [Lipid transport and metabolism]
- PA1332: hypothetical protein
- PA1743: hypothetical protein
- PA1744: hypothetical protein
- PA1914: hypothetical protein [Cell motility]
- PA1942: hypothetical protein
- PA1970: hypothetical protein
- PA2297: ferredoxin [Energy production and conversion]
- PA2486: hypothetical protein
- mexS (PA2491): oxidoreductase [Energy production and conversion]
- mexE (PA2493): resistance-nodulation-cell division (RND) multidrug efflux membrane fusion protein MexE [Cell wall/membrane/envelope biogenesis]
- mexF (PA2494): resistance-nodulation-cell division (RND) multidrug efflux transporter MexF [Intracellular trafficking, secretion, and vesicular transport]
- oprN (PA2495): multidrug efflux outer membrane protein OprN [Cell wall/membrane/envelope biogenesis]
- PA2496: hypothetical protein [Function unknown]
- PA2497: transcriptional regulator [Transcription]
- PA2563: sulfate transporter [Inorganic ion transport and metabolism]
- PA2565: hypothetical protein [Function unknown]
- lecA (PA2570): PA-I galactophilic lectin [Function unknown]
- PA2759: hypothetical protein
- PA2788: chemotaxis transducer [Cell motility]
- csaA (PA3221): molecular chaperone CsaA [Translation, ribosomal structure and biogenesis]
- PA3229: hypothetical protein [Function unknown]
- PA3230: hypothetical protein [Function unknown]
- lecB (PA3361): fucose-binding lectin PA-IIL [Function unknown]
- rhlA (PA3479): rhamnosyltransferase subunit A [Lipid transport and metabolism]
- PA3520: hypothetical protein [Inorganic ion transport and metabolism]
- lasB (PA3724): elastase LasB [Amino acid transport and metabolism]
- PA3734: hypothetical protein [Amino acid transport and metabolism]
- PA4141: hypothetical protein
- mexG (PA4205): hypothetical protein [Function unknown]
- PA4354: hypothetical protein [Transcription]
- PA4384: hypothetical protein [Function unknown]
- PA4623: hypothetical protein
- PA4881: hypothetical protein
- rubA1 (PA5351): rubredoxin [Energy production and conversion]
- PA5352: hypothetical protein [Function unknown]
- glcF (PA5353): glycolate oxidase iron-sulfur subunit [Energy production and conversion]
- glcE (PA5354): glycolate oxidase FAD binding subunit [Energy production and conversion]
- glcD (PA5355): glycolate oxidase subunit GlcD [Energy production and conversion]

iModulon: MexS iModulon
Regulator: GlcC or MexS
Function: RND efflux pump
Category: Stress Response
Overlap with the known regulon: precision 18%, recall 88%
